Relations of Homo sapiens ATXN3L in curated interaction databases, through Pathway Commons

ATXN3L interacts with AURKA (BioGRID) [PMID 33669244]; HMGA1 (IntAct/BioGRID) [PMID 30021884]; KLF5 (BioGRID) [PMID 26079537]; MTA2 (IntAct/BioGRID) [PMID 30021884]; PJA1 (BioGRID) [PMID 22626734]; RFFL (BioGRID) [PMID 22626734]; TRIM54 (BioGRID) [PMID 22626734]; TRIM55 (BioGRID) [PMID 22626734]; TRIM63 (BioGRID) [PMID 22626734]; UBC (BioGRID) [PMID 21118805]; USP28 (BioGRID) [PMID 22626734].